# ZNF418 (zinc finger protein 418)

Organism: Homo sapiens
Source: ChEA3 tissue library, skin
Content: genes co-expressed with the factor in samples of this tissue

Co-expressed genes (300):
NAP1L2 RP11-569G9.7 PCMTD1 PANK1 ZBTB18 ZNF273 MKRN1 PPM1B CLDN8 CD9 YTHDC1 SIAH1 AXIN2 PPP4R3A P2RY1 NPY1R TSPAN13 TRA2A RAB14 CD1A GJA1 ID4 RAB6A PDCD4 PREPL
ANKRD46 TRIT1 RALA SPAG16 KDM2B LDLRAD3 OTUD1 HIPK1 YTHDF2 MBTD1 LSM14A CH507-9B2.9 FBXW7 NPTN ZFAND6 GLCCI1 CLCN3 H3-3A LRRC1 POLR2M ZC2HC1A GATM PPP1R2 KIF21A TMPRSS11GP
SRRM1 TFAP2C BTC GIPC2 RAB1A PHYHIPL SRSF2 MAT2B SH3BP2 CLEC2A BCL11B CD1E AADACL2 UBE4B CCDC152 CDC37L1 OARD1 SLC19A2 CCL15-CCL14 CLINT1 CA13 RPL23 USP6 NAB1 RP11-35D5.4
XK ARHGEF35 MYLK4 C11orf71 BRWD3 GCH1 MEAF6 OTUD7A MYB MAP4K5 GCA MMD ZNF677 KMT2E NDUFA5 GRIP1 STK24 HAL CPEB2 PLEKHF2 DYNC1LI2 GLB1L3 NEBL KLRF2 PSMD5
SLC22A3 ARHGAP12 RERGL FAM153A TNFRSF13C AC025335.1 ARGLU1 FAM135A MRFAP1L1 CNTD1 GLTP YTHDF1 REST SLC22A5 PCDHB4 RABL2A RNF149 COIL MTMR11 CLPX RAB3D GABARAPL2 TUSC1 HESX1 PPP6C
LRIG2 PTMA MAF CDX4 DLG5 RMND5A VANGL2 CHPT1 ZNF711 CTD-2287O16.1 ENDOU GTF2IP1 NHLH2 DLG2 ACADL RALYL MTND5P26 ZBTB6 KRT77 TTC32 PPP1R14C IL33 UBE2E2 C2orf69 CNTNAP3B
TET3 GAN VPS36 YPEL2 FOXQ1 MTATP6P26 NMNAT3 PEX11B TRAPPC6B UNC5CL SHTN1 TPRG1 ZBTB43 GRHL2 PRRC1 AFTPH BPIFC TANC1 UVSSA ANKRD62P1 RWDD4 SS18L1 AC005251.3 PLEKHA1 OR7E28P
L3MBTL4 KIF13A AFF1 TMEM168 CPEB3 LRIT2 ZRANB2 HNRNPH1 ZNF548 FAM153B GAL3ST4 P2RY14 CTD-2290C23.1 BCL11A ZNF550 KLRA1P RCOR3 GALNT1 CLDN16 CUL4A REEP1 FEM1B MTHFD2L H3-3B SLC49A4
HEY2 SLC28A3 ADSS2 SULT1E1 CTNNBIP1 RTN1 SLC15A1 AUTS2 SRGAP2C CLCN4 VBP1 CCL14 TUFT1 C1orf210 SMARCAD1 ANGPTL5 NEIL2 WIF1 OBI1 SMIM13 CNOT6 AC005351.1 ZFP14 KLF5 FAM76B
YTHDC2 SPRY1 RIOX2 RETREG1 ALG13 FGFR2 LRRC75A ITM2A TIFA RAB40B EGLN1 STXBP3 SMNDC1 TNFRSF19 CLDND1 MAP3K1 ETV3 GPBP1L1 MOB1B MIER3 NPM1P41 CDC42SE2 MANSC1 PPP3CB CCNT1
C5orf46 CLIP4 TMEM9B EIF4E GRSF1 BMP7 IKZF5 AK4 AC002310.17 SORD HECA RUNDC3B AL928654.7 LAPTM4A FBXO3 RAB28 MPP7 N4BP2L1 RP11-511I11.1 MIR1199 TFAP2A TAPT1 PCMTD2 EEF1AKMT2 KLF11
RP1-278E11.3 SMIM14 PROM2 CTDSPL2 PTGDR INSYN2A HNRNPA0 AP1AR RPS20 PHF10 PCDHB14 NMU DNAJB6 LRATD1 IQANK1 MYO6 PARG CYYR1 CMPK1 ZNF772 SLITRK2 NDFIP2 NFIB EPPK1 MSL2
